RAD21 (RAD21 cohesin complex component) (part 6 of 14)
Homo sapiens, GTRD 20.06

Method: at least one ChIP-seq meta-cluster of the factor in the promoter, -1000 to +100 bp from the transcription start site

Bound genes, continued:
AC241644.1, OXT, ENSG00000279986, ENSG00000236015, MIR4259, CDH4, MAGOH, ENSG00000223751, PAPPA, LOC100129947, RN7SL36P, ARL6, LARGE2, IMP4, COPS8, SEC14L2, ROM1, MNMIP1, WDTC1, XYLB, RPS26P31, CFAP221, GAS6-DT, ENSG00000255432, MIR625,
DGCR6L, ATP8B4, PSKH1, ENSG00000270982, PIGM, AC012574.1, AC026333.3, FRMPD4, ENSG00000240704, FCSK, SPINDOC, TNS4, VCP, ENSG00000231222, CPS1, ENSG00000238164, SH3RF3, ENSG00000231072, ENSG00000234267, MIR4498, NMBR, ELMO1, ENSG00000269968, GFPT1, LINC02096,
ZNF880, ENSG00000273750, ENSG00000229162, PSMA1, LINC01776, ENSG00000282199, RPL7P17, EPHX1, ENSG00000249745, AC114550.2, LOC101927259, KLHL24, AC093799.1, CACNG2, ENSG00000103200, ENSG00000250914, AC011481.1, KAT14, ENSG00000216519, GRIA2, AL049870.3, ENSG00000213036, HSP90B2P, ENSG00000276386, SKAP1,
LOC105378482, AC145207.1, DNM3, RNA5SP432, CARD6, SLC66A2, AC005695.2, MRPS24, LOC100422497, USP32P1, NPR1, EZR, SNORA50A, ENSG00000256969, SNCAIP, AC007881.2, CACNA1G-AS1, SNHG31, TRIR, OSBPL5, ENSG00000215447, CCDC167, MIR6894, KLHDC10, LOC124902573,
DEFB123, ENSG00000236318, RNA5SP340, AC068389.2, RPS15P8, ENSG00000271150, MAP3K5, TNIP2, ENSG00000223657, CLK4, ENSG00000234692, PRG4, PPP1R15B, ENSG00000280089, SNORD104, ENSG00000257433, FCN2, ENSG00000279698, SRGAP3-AS4, RNU6-369P, ENSG00000255198, ENSG00000219487, GLB1L, AC083880.1, ICAM5,
DNASE2B, AC243965.2, BCAR3, ENSG00000234360, ENSG00000261220, FTMT, GTF2A2, ENSG00000253882, AC104564.2, BSX, ENSG00000196266, AC091564.2, DDN, ENSG00000224357, AP001469.2, IFITM10, RIPPLY1, ORC5, DIRC3, ENSG00000229961, VN1R67P, LOC100421257, FGF13, ESYT2, GGNBP2,
TIMM17B, AC046143.2, ENSG00000259992, RNU6-949P, MIR3945HG, LRCH1, PPP1R8P1, METTL1, LINC00222, PCGEM1, IL23A, RN7SL606P, LINC01471, AC087235.2, TMEM106C, EIF4A2, ENSG00000257520, CTXN1, RNU6-645P, RPL7AP47, PCDHB11, SP5, NXF1, WDR83, LRRFIP1,
ENSG00000274396, ARHGAP40, RNU6-176P, LINC02930, ENSG00000254935, SUCO, AL592146.1, ZNF865, KDSR-DT, WWOX-AS1, AC096586.2, ENSG00000223589, LOC101929308, ENSG00000254762, AC018495.1, ORMDL2, UBTD1, LRRC41, CYP1B1, PUS3, ENSG00000233143, BAIAP2-DT, GLULP6, RMC1, QPCTL,
PARP11, AC005597.1, TTC14, ADGRL1-AS1, SVIL, PSME3IP1, DET1, AC018878.1, HNRNPKP2, AF067845.1, C12orf57, RNU6-41P, URB2, LINC01700, AL353699.1, PURA, RPL35P3, LOC101927434, POM121, AP3S1, DHDDS, ENSG00000231228, AC068189.1, ENSG00000249189, ENSG00000235674,
ZNF565, TMEM248, FAM215A, ENSG00000276003, SLFNL1, TESPA1, EIF3J, TPTE2-AS1, AC102945.1, XKR4, LOC101927896, BAG4, ENSG00000269054, SLC6A12, MAS1L, SELENOW, MGA, ANKUB1, ENSG00000273398, PRR23B, GINM1, TBC1D21, LINC02615, ENSG00000227227, ENSG00000280316,
MXRA8, IL10RA, RNA5SP469, ATP6V0A4, PITPNM1, ESM1, XKR4-AS1, SCO1, MTCO3P47, TMC6, RNA5SP499, RNF227, GACAT3, RPL23AP61, ENSG00000258665, ITPA, MIR6792, ALPK2-AS1, LIMS2, AL590822.1, ENSG00000280115, LOC105371773, ENSG00000229539, SDHAF1, RNASEH2B,
ENSG00000267142, AC104071.1, COL25A1, SMARCD1, AMD1, LOC105372155, DSG1-AS1, ENSG00000137843, PSMD13, LINC01961, ENSG00000273908, TMEM42, AC007663.4, CLPX, ENSG00000256540, CUL4A, SLK, LRRC7-AS1, AC092941.2, FBXO44, IGKV1-27, AC068533.3, AC245014.3, ENSG00000227962, HMCN1,
AC068672.1, ENSG00000224916, SDHAF2, KLHDC7B-DT, NAGLU, AL354872.2, RNA5SP278, POLDIP3, NR2C1, ENSG00000242552, ARRB2, USP9X, ENSG00000251638, AGFG2, AC107905.1, ENSG00000230198, LINC02670, MYL12B, COL6A5, ENGASE, ENSG00000258777, JAG2, LOC107985453, IGF2R, ENSG00000228833,
ENSG00000240063, ENSG00000201715, NRN1, LOC105376654, ZNF544, NDUFB8, AZIN2, TUBB8P4, TGS1, LRRFIP2P1, RHOT2, HMGCS1, RPL36P7, MIR31HG, CASTOR2, PPM1A, DCAKD, H4C11, MYHAS, ENSG00000250771, AC005288.1, ENSG00000258033, REV1, RPL7A, HACL2,
OR8B8, ELN, AC020978.5, SLC38A5, NOL11, NDUFAF7, ENSG00000228450, FBXO45, ENSG00000248903, SSR4P1, IRX3, FDXR, FLNC-AS1, ENSG00000262408, GNAT1, FAM222A-AS1, HDHD5, PLK4, CHODL, RNU4-42P, LSP1, NFE2L1, ENSG00000228477, RPL23AP79, CUEDC1,
MMP20-AS1, SMG5, FLRT2, ENSG00000214189, CCL13, AC007384.1, DSEL-AS1, SSR2, TMOD4, AC024909.1, ENSG00000260874, RPS20P31, ENSG00000279718, STRN4, ANKRD65, KCNC4, RPL12P36, PARP14, MCOLN3, ENSG00000267340, ZNF311, FXYD7, AL365436.2, SLC15A5, ENSG00000254725,
EDDM3A, LINC01755, ENSG00000283445, ENSG00000279550, PDXDC1, AL121672.3, ENSG00000280202, AC091173.1, GPR19, DBF4, ENSG00000202260, ENSG00000272297, HNRNPA3P11, ANKRD1, AC063976.1, WDFY2, ENSG00000226553, ENSG00000262302, ZNF248, ENSG00000283577, CCNF, SLAIN1, MARK2P14, ECE1-AS1, PRMT9,
GPR20, GCSAM, RNU6-103P, ENSG00000223646, EHBP1L1, TRBV4-1, LINC01159, FTH1P10, RTF1, AWAT2, AP004609.1, SMCHD1, AL645608.5, ENSG00000249779, RNU1-94P, ENSG00000280152, ADGRE5, ENSG00000280321, EPS8L2, CLK1, ENSG00000279704, LINC00513, LINC01513, ENSG00000231566, ENSG00000279229,
CDKN3, CD300LG, ENSG00000196301, SAA1, LRRC37A5P, ENSG00000254027, C3orf38, OSER1-DT, LOC124900291, RN7SKP8, L34079.2, TMEM18, WIF1, SNX19, TMEM169, TLDC2, MIR615, GPRIN3, ENSG00000231525, ENSG00000267110, SLC38A4-AS1, HAPLN4, ENSG00000279478, NAA16, KCNK2,
DSCR10, ENSG00000224888, METTL2B, TRAV36DV7, ACACB, LINC01950, SLC35G1, SETP11, SEC23A-AS1, PIMREG, CYP21A2, ENSG00000237138, ENSG00000249240, TLCD4, ENSG00000254489, ENSG00000197182, LOC100271832, LOC105370489, ENSG00000238094, PLSCR5, ZFX, RP9P, PCDHGA4, AC126175.2, EGFLAM,
HDAC10, FANCL, RNU6-309P, AL157888.1, LMNTD2, PSMG3, H3Y2, IMPDH1, GJC2, ENSG00000254213, LOC124900264, ENSG00000248676, RNU1-15P, AL022313.2, RCBTB2, TMEM182, SCHIP1, APBA3, ENSG00000257405, CTHRC1, C12orf75, HHIP, PRSS21, H2BC17, SNORD114-22,
ENSG00000237674, SNHG3, ENSG00000227685, ST6GALNAC3, SPTBN4, RNA5SP21, ZNF670, ENSG00000250538, ENSG00000232947, AC034114.2, ZNF605, PPBPP1, ENSG00000250485, IFIT1, KBTBD6-DT, SMARCB1, SLC22A7, TMEM68, ENSG00000279992, IL16, ENSG00000250654, SRP72P1, ENSG00000213786, HELLS, F2RL3,
NPAT, ENSG00000214560, ENSG00000255951, CHRNB1, ENSG00000223575, CDC42EP2, LRATD2, PTGR1, LAMB1, BTN3A1, LINC01873, AC078820.1, DNAJC9, AC090099.1, TLCD3B, RNU5F-8P, ZC3H4, ENO1P1, AC233266.2, ENSG00000279581, ENSG00000213536, SNX7, TPT1P5, ABL2, AC022154.1,
H6PD, PRSS8, SLC12A9-AS1, ENSG00000255700, ENSG00000267426, ELMOD2, HAUS2, RBM6, AC016773.1, MACROD2-IT1, ENSG00000223813, ENSG00000277867, FOXP1, TMPOP2, ANKRD29, ENSG00000229922, CNTNAP3B, SCUBE1-AS1, CELA2B, ENSG00000232032, RN7SL664P, ENSG00000262140, IFFO1, FBXO30, HDC,
DMWD, ETS1, TTC28-AS1, CCT6A, TRBV29-1, ZNF644, ENSG00000268407, RNF157, TTC33, UTS2B, RNA5SP219, RPL31P38, SIM2, PPP1R14C, RNU6-926P, ENSG00000251619, VAMP2, ENSG00000239926, GJA8, SNRPE, RAP1GAP, AC113398.2, AHI1-DT, PCYT2, RAB6D,
AL583859.1, ENSG00000227710, RNU6-606P, ENSG00000266718, C8orf74, AC004528.2, AC023137.1, ENSG00000226405, PPP3CB-AS1, MAD2L2, ENSG00000261614, MIR597, SLC25A51P4, TPRG1L, ENSG00000204860, BAIAP3, CT45A10, ARL11, RNU6-1006P, ARHGAP18, KCNJ12, ENSG00000223774, ZNF571, MSL2, HMG20A,
ZNF366, ENSG00000213409, PIK3CG, RN7SL336P, NUP62, GAU1, CHDH, RPS15AP27, HSPB8-AS1, ENSG00000196295, PTGR3, ENSG00000279530, ENSG00000279074, ENSG00000279332, EIF1AY, LINC02043, SACK1B, SEL1L2, TXN, ENSG00000245910, AC090617.2, MIR184, SERPINE1, SNORA17B, TRBJ2-1,
KCNJ3, FITM2, AC007159.1, ENSG00000272274, MIR325HG, AF099810.1, AL392023.1, P2RY14, BTG2-DT, GCM1, ESS2, TNNC2, TAF1A-AS1, IGHV3-29, AC004975.2, LINC02032, RPL13AP5, ENSG00000278630, ENSG00000259702, ENSG00000259434, R3HDM4, TAF6, AL133304.1, ENSG00000270244, NIPA1,
FAM53B, IL17C, ENSG00000256851, HBE1, ZSCAN31, CD226, AC073848.1, GNPAT, ENSG00000257953, ENSG00000213028, ENSG00000248996, ECT2L, CCNE1, ETNK2, AL157832.1, DNAAF4-CCPG1, LINC03140, AC017116.1, RPS20P9, ENSG00000228065, CSNK1A1, LOC100132834, ENSG00000232698, ZNF737, EPC2,
AP003392.4, TRDJ3, RNU7-11P, LIPE, RNU6ATAC19P, AC015912.1, LOC400622, ENSG00000278513, EXOC3, CISD3, MIATNB, SEPTIN11, ASGR2, KCNQ2, LOC124901526, ARHGEF9, OTOS, MIR1224, MTUS1, ENSG00000278982, FPR3, CSNK1G2, LINC01684, AC131254.2, ENSG00000225216,
ORAI3, SLC16A12, NISCH, METTL6, AC051619.6, RNA5SP238, NSMAF, ENSG00000179082, ARHGAP27P1-BPTFP1-KPNA2P3, RN7SL350P, AC105935.2, ADAMTSL1, KRT18P38, AC107396.1, RPGRIP1, SNHG15, AC079801.1, PTCHD1, TMEM132D, CCL3, RN7SL63P, NOP2, ENSG00000274949, ENSG00000249773, EMC1-AS1,
AL606970.2, AC003988.1, HTR3E-AS1, LOC124903956, ENSG00000257303, ZNF721, MIR199A2, LINC02593, RPL18AP9, RAB31, DTX3, GRM3, TRNT1, ENSG00000236008, RPA2, ZNF529-AS1, FUBP3, ENSG00000235848, ADAM12, ENSG00000279663, RPL18AP10, TMPRSS9, MIR4644, DIO2-AS1, HNRNPA0,
RNU6-500P, CACNA2D4, ENSG00000254455, NFATC3, AL445584.2, SNORD114-27, ENSG00000271569, ENSG00000248702, MIR1297, LOC105373496, ENSG00000226243, MIPEP, ENSG00000279827, UBE2W, MSANTD2P1, ENSG00000253590, PYCARD-AS1, RAC1, LINC02235, VCAM1, BSDC1, AC026992.1, ENSG00000269476, ENSG00000268711, MIR3944,
SLC9C2, NEK2-DT, TMEM167A, ENSG00000273272, ENSG00000263535, ENSG00000247373, EIF3M, DCUN1D1, ENSG00000225028, ZNF207, NUDC, ENSG00000237922, ENSG00000253676, AL355312.2, LOC105375753, TMEM119, ENSG00000237053, ZNF781, PIPOX, ENSG00000259353, ZFAND2B, MARCHF10, ENSG00000231409, LOC112267992, SLC25A17,
LYPD3, H1-2, PCDHA5, HAUS6P1, TMEM215, TRMT2A, C22orf31, DDX5P1, AC145207.6, LOC100421787, LINC02955, RPL36P8, METTL5, SELENON, AADAT, FRY, ENSG00000247134, ENSG00000280362, ENSG00000271134, ENSG00000239944, AP001527.1, FZD8, UGT1A7, AC024651.2, PIK3CD,
PROX1-AS1, RDH16, ENSG00000272772, NPAS4, LLGL2, LOC105372244, GDAP1, AL139288.1, FEZF1-AS1, ENSG00000242770, ENSG00000267318, AL355773.1, MARCHF11, HMGA2, BMP5, AL591503.1, ENSG00000263846, PLD3, SNORA70G, ENSG00000266373, ZNF740, MIR3616, SGO2, LINC02473, C3orf52,
LCP2, KIF1B, LINC00351, MAHAC, PTGER1, TULP2, TMA16, PATZ1, ENSG00000128438, OASL, CELF4, AL359555.1, LOC105369308, CAP2P1, RNU6-1322P, CADM4, H3C10, ENSG00000250222, SFT2D3, ENSG00000259678, AC006116.9, NEK10, ENSG00000242034, KLHL21, RPL27P12,
ENSG00000279396, CRIM1-DT, INTS14, AL031599.1, ENSG00000276089, ETHE1, ZNF775, CTNNAL1, RAB11FIP4, ENSG00000244753, CHST15, EEF1AKMT1, ERMP1, NDP, AL022323.3, ENSG00000260012, LOC105379030, ENSG00000230310, RGS3, RNF17, AC127002.2, ENSG00000248245, NR0B2, SEMA6D, RNU6-178P,
UBE2Q2P2, REC8, MRI1, NSMCE3, AL359237.1, PHF21B, AP000959.1, ENSG00000248546, ENSG00000258427, TRBV10-1, C4BPB, AC005606.2, TSPAN10, ESYT1, MSRB3, AC242988.1, LINC02872, IGF2BP2-AS1, CREBRF, IQSEC2, CLDND1-AS1, ENSG00000282218, TMEM254, GSK3A, RNU6-285P,
AC233992.1, ALPL, FBXO9, OR10J4, CFI, RN7SL304P, UCHL1, AL139286.2, ENSG00000259925, LINC02735, ZMYND10, APOBEC3D, ENSG00000237453, ENSG00000230104, RN7SL680P, ZNF80, ANKRD42-DT, ABI2, ADCK5, ALDH16A1, VSTM5, NUDT16, RNU6-627P, RPL21P20, CMAHP,
GART, ENSG00000261496, LOXL3, ENSG00000235993, FABP3, MIR498, LEMD1-DT, F2R, POR, GPR108, AC121757.1, AL109659.1, TOGARAM1, SNORD26, ENSG00000273084, SAE1, MIR550A1, MAGEF1, SIX2, SFRP4, ASL, AL135905.1, TUBD1, VPS41, AGTPBP1,
NRSN2-AS1, MON1B, BRSK1, ENSG00000227465, KLK3, ENSG00000230641, KRT19P1, CASK, LOC101927410, INPP4A, KHDC4, ASB16-AS1, AC105206.1, LINC02524, DVL1, NOP56P2, ATF2, SLC24A4, PNKD, CETN3-AS1, ENSG00000178636, ENSG00000253181, LOC105369728, GMCL1P2, B4GALT7,
MEGF8, PLA2G4B, ATG4B, LINC01646, SEC22C, TSPAN12, SLC35E2B, AC092611.3, AL139161.1, AL137230.1, NUDT18, AL645924.1, MPL, BNIP3P44, MIR1286, AC068418.1, ENSG00000253991, LOC105374235, LOC105372435, EID2B, ELK4, C2orf92, PRRC2A, FMN1, ENSG00000235876,
LINC01233, ENSG00000227018, ENSG00000233673, LDHC, CAMSAP2, RPL31P29, PRORP, GATM, SF3A3, AL133353.1, ENSG00000278861, LOC101929297, LOC100130548, SAMD8, XRCC2, ARHGEF3, ENSG00000219681, LOC105370349, GAS2L1, ENSG00000261054, CCNG1, ENSG00000256804, PRDM16-DT, AL157392.4, ENSG00000239405,
ENSG00000250962, LINC00445, LOC105371279, TMEM198, RPL29, ENSG00000258352, C16orf46, RN7SL636P, AC026790.1, FOXR1, IGLV3-19, MIR455, CLEC9A, AC120498.8, ENSG00000213076, CGREF1, NYAP2, AL391834.1, ENSG00000226942, FKBP1A, ENSG00000248092, NGEF, RN7SL869P, PEG3, ENSG00000255703,
MBD2, GPR101, DDX28, DEXI, AP000786.1, PSENEN, HTR5BP, ENSG00000258082, BMS1P1, ENSG00000278934, ENSG00000213344, ENSG00000248587, GARIN2, ENSG00000203761, ZMYM2, AL162412.1, PCDHGA9, AC098850.2, MRPL12, PRKACA, ENSG00000253535, ATP2B2, ENSG00000221514, PPRC1, ENSG00000277611,
PLIN1, GID4, ENSG00000266997, LINC00467, ASB18, CSAG4, EEF1A1P4, ICAM4-AS1, ENSG00000264300, ENSG00000228393, MIR609, ENSG00000230313, AC006441.1, GPR158, LINC02396, MIR6781, MTFP1, AL589990.1, SDC4, SDF2L1, ENSG00000277881, CCK, GFRA2, ENSG00000249031, LOC101928844,
MIR3153, OPRL1, LINC02798, ENSG00000260803, RPL17P31, SBK1, C1orf122, ARFGAP2, IMPACT, ENSG00000283627, PCSK6-AS1, RPS26, COPA, ENSG00000272994, AC011455.1, ENSG00000213148, FLACC1, ECPAS, ENSG00000259953, PNMT, ENSG00000260990, LOC105376060, GTF2A1-AS1, GALNT13, ENSG00000224761,
HSD17B14, HOMEZ, RNU7-103P, HIKESHIP3, USP38, LINC01307, ENSG00000254151, ENSG00000257723, ENSG00000248161, ENSG00000233656, ENSG00000270344, AC092354.1, AC145423.2, RNVU1-27, ZNF594, AL137003.2, ENSG00000274235, LINC02953, CRBN, ZNF211, KHSRP, ENSG00000264444, ENSG00000226952, ENSG00000258225, CEP85,
EMB, AC008147.1, ATOX1, PIGH, ZNF235, FLNB-AS1, RELCH, AL390719.2, NACC1, ACY3, TMEM17, AC104985.2, GPX2, AP001893.3, DLX2-DT, TSSK1B, RDH14, ARSL, AC243773.1, ID4, ASB4, CPA3, APEX2, THEMIS2, ARMCX4,
CMKLR1, HTT, YIPF1, ICA1L, EFCAB6, TBX1, AL158152.2, RNU6-1050P, UBXN11, LINC00216, SSTR5-AS1, ENSG00000232412, AL592402.1, ENSG00000224505, ENSG00000270412, WFIKKN2, VTRNA2-1, RPL7P50, RNVU1-28, AC025031.4, RNASEH1, USP36, P4HA3, AL353804.1, BCRP3,
TUBB2B, PSD, MT-TA, ENSG00000272865, KAT6A, RNF216, TAOK3, TMEM240, AC012313.9, ARTN, AC002101.1, LYZL6, ENSG00000227180, KRT18, GOT2, ENSG00000267986, ENSG00000279707, PRKG1-AS1, LINC00560, MIR643, AL137856.1, SNX32, KCNS2, ENSG00000180105, DTX2P1-UPK3BP1-PMS2P11,
C8orf44, SLC37A2, TRIM75, MIR3128, PROB1, RNU6-996P, AC005162.2, PSMG1, MYL6B, RNU6-396P, FAM170B, LOC124901861, AC097658.2, BNIP3P38, DIAPH1, AC087588.2, SENP8, ENSG00000225406, SLC4A4, EVX1-AS, MTHFS, ENSG00000278342, ENSG00000226856, RPL7AP39, AC007349.1,
CASP3, ING2-DT, DUS4L, LOC124903255, LOC124900270, H4C2, SPATA41, ENSG00000254591, HIVEP2, GRK3-AS1, SLAIN2, TFAP2B, ENSG00000273025, AC104623.1, AP000233.1, TXNDC12-AS1, SDHC, ZFYVE26, LOC101927344, NPHP3-AS1, ENSG00000248491, LOC105370103, TCEAL8, SLC38A2, ENSG00000280050,
BOD1L2, MAP4K3, ENSG00000229664, TM2D3, SLC17A3, SPRR2A, ENSG00000243304, AC068025.1, ENSG00000251209, AP000757.2, NINJ2, SRSF8, RNVU1-7, ZC3H13, DDX43P3, DLGAP3, ENSG00000259459, ZP3P1, ZNF793, HPAT5, ENSG00000214743, NELFB, FOXF2, RADIL, AC024575.1,
PPM1F, BCR, AC004241.4, MSL3, LINC01968, KCNIP1-OT1, RN7SL308P, IFIH1, AL645608.8, AKR1A1, CGB2, CERT1, AC007834.1, AC011586.1, ZP3, PRCD, Z82244.2, KRTAP13-5P, RNU6-634P, NAB2, TRPC2, ERCC2, ENSG00000250910, ANKRD9, SNX31,
RNU1-130P, HMGB1P31, HIP1R, AC007527.1, TES, LOC101928389, MRPS27, SPC25, ZNF180, ITK, ENSG00000270714, ETFB, AC117500.3, MGARP, SLC5A7, CBLL1-AS1, TMEM252-DT, AL139349.1, ENPP5, AC006017.1, AC090772.1, TMEM41A, ALG6, IBA57-DT, COL28A1,
TRPV1, PEX16, ENSG00000228348, ENSG00000259157, LGR5, ENSG00000259354, ENSG00000279273, RGL3, ENSG00000266933, DGKE, ELL2P3, MIR487A, GPANK1, KLF5, ENSG00000250325, LOC107986178, ENSG00000237329, PDZD2, ENSG00000239602, ENSG00000278200, CCDC170, TK1, FGFBP2, SDHAP3, ENSG00000276722,
ENSG00000273900, SNORA62, ENSG00000237947, MIR103A2, ENSG00000256083, TTC22, CHRDL1, ENSG00000256148, FCHO2, PEX5, SP7, TXNIP, AL513164.1, AL606468.1, IGHVII-44-2, CHRM4, N4BP1, TRPM1, FAM78B, LOC124900554, MICOS10, LRRC24, COMMD6P1, CDS2, BEAN1-AS1,
DNAH12, SAILR, AC003070.1, ENSG00000184012, AC093725.2, AC093503.2, AVIL, ENSG00000232334, ENSG00000229590, ENSG00000249407, AC087741.1, AC087518.1, ZNF768, COLEC11, AC110285.6, ENSG00000258658, IGKV1-12, HACL1, HIGD1B, ZNF91, GPHRB, ENSG00000182621, AIFM2, KIF14, AC005540.1,
AVPR1B, SCRT1, SNRNP48, LMNB2, COMMD3-BMI1, ENSG00000214823, POP4, KDM7A, LOC105375623, CCDC88B, SLC25A3P1, RPL39L, IGLV10-54, SMARCD3, EVA1B, ENSG00000244743, ENSG00000227363, LOC124909383, ENSG00000240524, AC108681.1, KRTAP9-4, WSB1, INIP, ENSG00000253266, LINC01781,
PAK3, LNC-RHL1, GPR35, TGFB1I1, HMGN1P17, RGS17, LOC100420116, AC004930.1, RPL7AP11, KRT18P65, RPL22P7, ENSG00000251003, RNASE11, ENSG00000236583, LINC01627, PIAS2, AMPH, SPATA13, GACAT2, SLC25A34, MEGF10, ENSG00000226838, CYP17A1, SEC11C, LOC105371789,
LINC02818, CIB1, RANP9, ENSG00000244065, TRIM23, OR51F4P, NFATC2IP, AC084781.1, PIK3C3, ENSG00000242759, LOC105373953, ENSG00000265690, RNA5SP445, AL451049.1, ENSG00000257680, ASAH2B, VWA8-AS1, RPL18AP3, CPB1, ADCY5, TOLLIP-DT, ENSG00000239443, PALLD, ATG12, NAGK,
ZNF503, SAA4, OR52A5, ENTREP2, STRADA, LOC124904642, ENSG00000226043, NPR3, PNN, MAP2K5-DT, ENSG00000279796, AC008060.4, CIROP, FAM187A, KATNAL2, RNU6-784P, AC004832.4, FBXO21, AC011243.1, VPS26C, FAM180A, AC011456.1, PKDCC, ENSG00000279539, LINC00251,
MELTF, SGSH, ENSG00000256972, ZNF761, AC008764.7, ENSG00000277967, RGS1, LINC01891, NDST1, CDC14A, VSIG1, CDK5P1, RPL35AP17, ENSG00000273189, RECQL4, PCNX4, GPRACR, MRPS16, ALDOC, BRWD1, ENSG00000234535, AC084398.2, AC025442.1, CNGA3, ENSG00000227725,
AL590483.1, ENSG00000279282, ENSG00000279089, LYRM1, SMARCC1, ENSG00000253688, SYSRN, PAF1, MARK2, ZNF507, MMP24, RN7SL552P, ENSG00000223935, USP24, ENSG00000250344, ARIH1, SSB, MIR4456, AC100835.1, NPTX2, IGDCC3, GUSBP5, TAX1BP3, ENSG00000254780, MIR3181,
CYP26B1, STXBP5, AL354726.1, POLG2, ADAD2, ENSG00000237380, APOO, LINC01767, CA5AP1, CASP1P2, RPL34P17, ATP6V0CP3, TMED3, RPL23AP1, ENSG00000230603, ENSG00000254119, MIR634, RNF130, MLPH, DCAF5, ENSG00000254722, ASTN2, TNFRSF1B, ENSG00000236325, RPL21P29,
PDLIM4, IL32, ENSG00000279268, CAGE1, GNAT2, LZTR1, AL356740.1, ENSG00000219085, SYT8, MCRIP2, ADAM10, B3GAT3, ENSG00000248846, ZNF629, AL139022.2, RASGRP3, ENSG00000224007, XNDC1N, MRGPRX10P, ENSG00000257643, OSBPL7, AC010245.2, PSMB7, ENSG00000269403, OGG1,
SAT1-DT, ENSG00000241907, LYSET, CCT6P2, ENSG00000283515, ENSG00000235937, DIPK1B, PNISR, SSPOP, ENSG00000224092, ENSG00000277460, ENSG00000249017, AC008652.1, TRMT10B, ZNF350-AS1, AL355297.3, RFNG, LOC646012, TINAGL1, RCL1, ENSG00000236643, PPP4C, ENSG00000232875, ENSG00000280135, LOC124902178,
TOPBP1, GLUD1P2, LDOC1, CAP2, ENSG00000283549, ENSG00000232627, LOC105371757, SMIM3, MIR23B, SLC49A3, ACSF3, IRX6, AL583722.3, CTF2P, ENSG00000270713, LETM2, DCTD, ENSG00000235044, TAGAP-AS1, CDH22, IRS4, ENSG00000267121, HABP2, SIX1, BAZ2B-AS1,
MS4A4A, LOC100130731, BST1, CDK10, AC138646.1, LINC01275, ENSG00000268133, ENSG00000234770, RASEF, LOC100996660, ZFP36, AL121901.1, ZNF189, AL355376.1, YOD1, AC109322.1, SOCS6, ENSG00000255039, POLR2L, PHF19, E2F1, ENSG00000243280, SHROOM4, RPL19, LILRA2,
ENSG00000231162, ZNF331, ENSG00000270842, ARHGAP24, ENSG00000206145, FAM178B, ENSG00000196605, RIPK1, SYDE1, MRPL35, STYXL1, AMPD2, HNRNPA2B1, ENSG00000220745, GPRC5B, ENSG00000235532, FOXD4L4, LOC107985122, MAML2, MIR938, MIR941-2, ANKRD49P2, CYP2R1, CHPT1, AC093911.1,
RPL21P107, ENSG00000230098, AC135050.1, ENSG00000225334, ENSG00000260338, RNA5SP88, PTPN20, SLC25A5P1, ENSG00000277509, LOC124904769, CFL1P1, RNA5SP475, LOC124900400, ALG1L1P, ENSG00000250573, SRP19, ENSG00000262810, CCDC154, MMEL1-AS1, SYPL1P2, RNA5SP124, BTNL9, AC018553.2, ENSG00000283396, AC005304.1,
RNU4-51P, ENSG00000242488, LINC01303, ENSG00000266076, FXR2, LOC286083, ABHD15, TRPV4, ENSG00000253702, ENSG00000274579, DNAJC24, AL135960.1, APOL1, JMJD4P1, LINC03036, ZNF19, LINC03126, RNU1-1, RNU6-313P, MIR4696, ANKMY1, TANK, AC010132.4, MYC, ARHGAP11B-DT,
SMPD4, ENSG00000229155, RPS26P48, ENSG00000228928, AL157786.1, RN7SL752P, ARL4A, SLC9A8, LOC613206, SNORD57, ENSG00000267497, SLC25A33, CPA2, ENSG00000255093, GAP43, YWHAB, LINC02249, LINC01563, AP1S2, AP003774.1, CLEC12A, DOCK4, RPS7P1, IGSF9, KMT2E,
AC004637.1, ARHGEF17, LINC02361, ENSG00000258568, ABCA5, ENSG00000258648, AHCTF1, LOC124901509, ENSG00000169093, OLFM1, ENSG00000237415, ERCC4, STAU2-AS1, AL157373.2, SNX27, ENSG00000261884, MIR5589, SCFD1, SLC29A1, MAST1, AC103879.1, PSG6, ESAM, ARHGEF26, TNXB,
RNU7-30P, TMEM229A, CHORDC1, CXorf65, RNU6-966P, GOLGA1, BTG3-AS1, MTIF2, MIR3130-1, TFDP1, LINC01451, KIF5A, RPS16, AC090398.1, GMDS, AC104365.2, ENSG00000224680, STON1-GTF2A1L, BMS1P4, TBC1D4, RPS27P30, AL450344.3, LOC100421173, RN7SL824P, ZDHHC4,
ENSG00000260565, AC090425.3, ENSG00000255145, FAR2P2, PCDHGA5, KYAT3, GALK2, ZDHHC24, ENSG00000270269, ENSG00000255254, IGHV7-81, NLE1, AC105345.1, MAPRE1, PRXL2B, HSPA12A-AS1, GALK1, SIVA1, ENSG00000256377, AP001625.1, MRPL46, RFX2, HLA-DRA, Z85994.1, BRAT1,
RNU1-101P, MRPS17P3, HSPA13, GABRA3, UBTF, SFTA1P, ABCC13, SUN5, C5orf52, BACH1-IT3, RAP2C-AS1, ENSG00000254966, RGSL1, AC022336.2, IDI2, HOXA7, AL118556.1, ENSG00000237361, NIFKP9, DIRAS2, ENSG00000238141, MPEG1, RPS25P7, AL160408.2, AC023794.5,
RN7SL719P, SPRING1, ENSG00000213881, DNMT3B, RGS9BP, ENSG00000226440, PGBD3P1, GLTP, LCT-AS1, AC019209.3, MIR4744, ENSG00000116957, AC002368.1, FILIP1, ENSG00000226790, ENSG00000244513, GPATCH4, CDON, DDX51, AARSD1, TNKS2, AC003102.1, RBL2, ENSG00000275103, TNFAIP6,
SLC25A6, AC069503.1, TIAM2, PRSS47P, ENSG00000280530, RC3H2, ENSG00000260493, DDX59, LOC100133225, WNT5A-AS1, ARPC1AP1, DPH2, SNRNP27, AL353813.1, MARCHF3, SLC19A3, TRNP1, CD2BP2, PRICKLE4, ENSG00000226507, ENSG00000232202, ENSG00000240338, MIR128-1, ENSG00000254854, SNORD43,
TPRG1, DLGAP1-AS4, RN7SL263P, RNU6-398P, CDH23, ENSG00000274721, ENSG00000217495, ST8SIA6-AS1, ENSG00000274702, JPT2, ENSG00000235943, CR936218.2, TEKTIP1, MID2, ENSG00000251438, ERVH48-1, ENSG00000263146, ANKHD1, LCE4A, IRF2BP1, ARPP21-AS1, LOC100421751, SNX5, ENSG00000246877, TMEM43,
ENSG00000261427, MIR3188, FIZ1, ENSG00000279935, LOC100289470, ENSG00000235663, AC138207.4, LINC02093, EDN3, TUT1, TMEM161B, AC092944.1, TZMP1, AC116366.1, SFXN2, SYNGR4, AKR1B10P2, NMRK1, TNIP1, GFOD3P, FTH1, TRIM36, TRIM28, ENSG00000246982, TMEM201,
MND1, FAM86C1P, LOC105374171, ENSG00000166272, ENSG00000270679, CLIP1, CASR, STC1, DONSONP1, ASPA, AP001999.1, LOC124905092, LINC01893, WHSC1L2P, SNX14, LYPLAL1-DT, QSOX2, TFAM, HSD17B1, AC020558.1, FBXW2, KRT18P36, ENSG00000275372, ARID2, C6orf132,
TRIM59, ENSG00000229672, ENSG00000216740, RPUSD1, ENSG00000248564, PF4, ENSG00000229249, TTC39DP, ENSG00000187695, ITM2A, COLCA1, RNU4-49P, PRP4K, RPS21P7, TMEM132C, SMPD4P2, LINC02352, UGT2A3P7, PIK3CB, ZNF277, TNFSF13B, PDZD8, MYH1, GTSE1, PDE4DIP,
NRBP1, USP7P1, DTD1-AS1, AP003419.2, UBXN10-AS1, TRIM31, DISP3, MIR4737, ENSG00000238344, RN7SL556P, CCDC137P1, PSMC3IP, AC005410.2, GPATCH8, ENSG00000246203, SPACA6, CPAMD8, KRTAP19-1, RBM46, AL353604.1, KCNV1, LOC100507053, AC006159.1, RNU4-77P, GHSR,
TSSK4, ENSG00000267036, PCYOX1L, C17orf75, TSPO, COSMOC, ADCY6-DT, NEK8, LOC124900306, DDI2, AC010163.1, NUAK1, ENSG00000273724, RPS2P6, ENSG00000279515, ENSG00000214867, ENSG00000280302, CDK5, Z95331.1, COX7CP3, ENSG00000226188, RIOX2, AL132655.2, ACER2, ENSG00000270708,
RNU6-982P, ENSG00000244086, PDCD1, CPT2, PGAP3, PCDH9-AS2, AL359182.1, ENSG00000151611, AC073050.1, AC012170.3, ENSG00000216475, HCFC1, AL138899.1, IRF3, STX17, RHCG, ATOH1, BCAM, PRPF39-DT, NENFP1, MFSD12, KPNA7, STXBP2, ENSG00000242951, AL137060.3,
NGRN, AC073651.1, AL133216.1, NR5A2, ENSG00000264057, ENSG00000259086, CD7, ENSG00000212978, RNU6-855P, SNORD86, SNTB1, AC037486.1, MIR4291, SPAG17, ARL14EP-DT, FRG2IP, RNU1-17P, MSANTD1, ATG4D, ENSG00000271365, KRTAP3-1, MMP14, SYVN1, ENSG00000249353, SMARCE1P3,
PLEKHM3, AC022182.1, KLK6, PDHA2, ENSG00000268279, ISL2, RNU6-433P, TRPA1, H1-9P, SASH3, BEX2, CALD1, ENSG00000254406, EGFL7, CXorf58, SNORD45C, LYSMD2, RN7SL445P, LINC00639, ENSG00000280331, MED10, LOC105375341, RN7SL726P, ENSG00000243993, GPR199P,
FRMD1, CHFR, ENSG00000228702, MIR3912, DBNL, RNA5SP113, ENSG00000269837, KLHL10, RRM2B, NDUFA5, LINC01802, AL031666.3, WIPF1-AS1, BOD1, ENSG00000234636, DCST2, AC009478.1, SELENOO, MOSPD3, PHB1P9, XPO5, AL022157.1, LINC01708, SLC28A3, NOX4P1,
LINC01126, ENSG00000275527, RNU6-231P, LAMTOR5-AS1, PRRT2, EEF1DP4, SPATA17, AL355075.3, ENSG00000215811, MIR3684, ENSG00000257885, TXNRD3, MIR942, UBE2N, AP000355.1, LOC124900421, ENSG00000271253, ENSG00000253454, AC082650.1, NDOR1, DPF2, AC132219.1, RIOX1, AC105094.1, AC011498.3,
ENSG00000280399, ENSG00000259788, ENSG00000264443, ENSG00000257135, ATG9B, ENSG00000269533, CSTP2, PDCL, ENSG00000234522, GC, ALAS1, SH2D1B, ENSG00000241067, CEP112, ZNF281, NUP85, GBA1, ENSG00000225730, ABCG8, PIGV, ENSG00000260209, RMI1, TM9SF2, GMCL1, FBXW11P1,
AL389889.1, ENSG00000271547, WARS2-AS1, ME3, RN7SL473P, CD109, ENSG00000233542, KRABD5, MIR4270, AC244453.2, RN7SL66P, CLMAT3, METTL23, AC006026.3, TMEM8B, PRPF4, ZBTB48, ENSG00000249460, SCAMP1-AS1, ENSG00000203462, PFKP-DT, ENSG00000248337, UTP25, RNU6-1220P, SRP14-DT,
LRBA-AS1, TXLNB, TRBV5-1, AKAP9, U2AF2, ZNF367, LINC02003, ZNF667-AS1, SCCPDH, ADAMTS10, RPL26L1, CD59, IFI44, DRC12, BRCA2, DIO3, NALCN-AS1, NPPA-AS1, ADCY1, ZIC3, ACSM5, ENSG00000260249, SNORD52, ENSG00000272459, PCSK2,
ENSG00000264881, TAF4B, AC068987.2, LOC124902479, IQANK1, ZBTB18, ENSG00000250692, ENSG00000224467, AS3MT, LINC01162, VPS35, ENSG00000237655, ENSG00000271919, MESD, DENND5A, CSHL1, ARHGEF15, TP53INP1, ENSG00000270690, TEDDM1, TRAJ7, HMGN1P12, ENSG00000253355, TET1, CLDN12,
AC018616.1, ZZEF1, LINC02906, ZNF397, AL606519.1, LINC01978, AL158151.2, ZFAS1, PHC1, AC091544.7, SIPA1, TBC1D3H, CHCT1, LOC124906013, SYN3, ENSG00000203497, RBFOX2, LPAR4, LINC01467, RN7SKP298, SDHD, PPIE, AC009498.1, SOX18, TPD52,
BBS9, DUSP28, AC007336.1, AL592430.1, EEF1E1, MRM1, PIPSL, SERPING1, ENSG00000278954, SHANK1, KCNF1, SLC25A12, LOC124906144, MIR4710, NCAPH2, PPP2CB, SLAMF8, ENSG00000279933, TSSK6, PTPRS, ENSG00000254388, GABRD, FAM204A, RPL12P45, ENSG00000259595,
KDM7A-DT, RNU6-580P, RPS15P9, AL391869.1, H2BC3, MYO3B, UHRF1, TSLIG1, RPL21P63, FBXO3, RBCK1, SHOX2, DPYD-AS1, LOC390282, SMARCAD1-DT, ENSG00000259389, SNORA53, RNY1P12, ENSG00000254644, PRRX2-AS1, SELL, GRM4, ENSG00000231544, SLC47A1, ITGA10
